Organism: Schizosaccharomyces pombe
Source: Gene Ontology annotations
Aspect: biological process
Evidence codes: EXP inferred from experiment; TAS traceable author statement

Genes annotated directly (2):
- end4 (clathrin adaptor End4): involved in, EXP PMID:37831774
- ent1 (epsin): involved in, TAS PMID:37531259

GO term: clathrin-mediated membrane bending
A membrane bending process mediated by clathrin.
Identifier: GO:0097754
Parent terms: is a membrane bending
